locomotion rate serotonin hypersensitive
Caenorhabditis elegans, WormBase phenotype annotations

The decrease in locomotion rate in the presence of serotonin is greater than control animals.

Identifier: WBPhenotype:0001627
Parent terms: is a serotonin hypersensitive; is a locomotion rate serotonin variant

Genes whose perturbation gives this phenotype (2):
- ser-5 (G-protein coupled receptors family 1 profile domain-containing protein): (allele) WBPaper00036766
- T19A6.1 (PQ-loop repeat-containing protein 1): (allele) WBPaper00036766
